Organism: Xenopus laevis
Source: Xenbase phenotype annotations

Genes whose perturbation gives this phenotype (21):
- ptk7.L (protein tyrosine kinase 7 (inactive) L homeolog): morpholino injection PMID:26499793
- otx2.S (orthodenticle homeobox 2 S homeolog): mRNA injection PMID:16169711
- abl2.L (ABL proto-oncogene 2, non-receptor tyrosine kinase L homeolog): mRNA injection PMID:22305799; morpholino injection PMID:22305799
- tmem79.L (transmembrane protein 79 L homeolog): morpholino injection PMID:32924931
- wbp11.S (WW domain binding protein 11 S homeolog): morpholino injection PMID:25209246
- zic3.L (Zic family member 3 L homeolog): morpholino injection PMID:22285814
- abl2.S (ABL proto-oncogene 2, non-receptor tyrosine kinase S homeolog): mRNA injection PMID:22305799; morpholino injection PMID:22305799
- pqbp1.L (polyglutamine binding protein 1 L homeolog): morpholino injection PMID:25209246
- irx1.S (iroquois homeobox 1 S homeolog): mRNA injection PMID:30529252
- pou5f3.2.L (POU class 5 homeobox 3, gene 2 L homeolog): morpholino injection PMID:26660397
- sqstm1.L (sequestosome 1 L homeolog): mRNA injection PMID:26754771; morpholino injection PMID:26754771
- wbp11.L (WW domain binding protein 11 L homeolog): morpholino injection PMID:25209246
- pqbp1.S (polyglutamine binding protein 1 S homeolog): morpholino injection PMID:25209246
- cdh3.L (cadherin 3 L homeolog): mRNA injection PMID:22328523
- pou5f3.2.S (POU class 5 homeobox 3, gene 2 S homeolog): morpholino injection PMID:26660397
- cdh3.S (cadherin 3 S homeolog): mRNA injection PMID:22328523
- ptk7.S (protein tyrosine kinase 7 (inactive) S homeolog): morpholino injection PMID:26499793
- tmem79.S (transmembrane protein 79 S homeolog): morpholino injection PMID:32924931
- irx1.L (iroquois homeobox 1 L homeolog): mRNA injection PMID:30529252
- otx2.L (orthodenticle homeobox 2 L homeolog): mRNA injection PMID:16169711
- zic3.S (Zic family member 3 S homeolog): morpholino injection PMID:22285814

Phenotype: abnormal incomplete closing of the blastopore
Abnormally incompletely closed blastopore.
Identifier: XPO:0103450
Synonyms: abnormally incompletely closed blastopore
